regulation of receptor binding
Rattus norvegicus, Gene Ontology annotations

Any process that modulates the frequency, rate or extent of a protein or other molecule binding to a receptor.

Identifier: GO:1900120
Parent terms: is a regulation of protein binding
Child terms with annotated genes: negative regulation of receptor binding (1)
Aspect: biological process
Evidence codes: IMP mutant phenotype

Genes annotated directly (1):
- Lox (lysyl oxidase): acts upstream of or within, IMP PMID:18586678

Further genes annotated to more specific terms (1):
Ptprf
